# HDAC1 (part 1 of 4)

Organism: Homo sapiens
Source: Harmonizome dataset ENCODE Transcription Factor Targets
Set type: transcription factor
Association: target gene-transcription factor associations by binding of transcription factor near transcription start site of gene
Measurement: transcription factor DNA-binding by ChIP-seq

histone deacetylase 1. Histone acetylation and deacetylation, catalyzed by multisubunit complexes, play a key role in the regulation of eukaryotic gene expression. The protein encoded by this gene belongs to the histone deacetylase/acuc/apha family and is a component of the histone deacetylase complex. It also interacts with retinoblastoma tumor-suppressor protein and this complex is a key element in the control of cell proliferation and differentiation. Together with metastasis-associated protein-2, it deacetylates p53 and modulates its effect on cell growth and apoptosis. [provided by RefSeq, Jul 2008] (NCBI Entrez Gene Database, 3065)

Genes (10903):
PLD3, CSAD, MTUS2, CLDN7, CCR10, MATK, NPM3, PTPN6, RAP1B, HEMK2, SCMH1, ADHFE1, CNOT10, SELPLG, MIR4666A, GSG1L, NXNL2, MIR542, BNIP2, LOC100129316, PLOD3, MPZL1, BNIP3, MBD5, SLC2A5,
MIAT, SHBG, CACNA1C, LINC00184, DUSP19, INO80D, CXCL1, MIR423, ERICH4, CERK, RYBP, FBXL12, HSPB9, MIR4732, CTTN, GDPD1, COQ10A, GUCA2A, CNOT6L, EIF5A, CHRNB3, COX7C, HDLBP, HERC1, ABHD17A,
LHFPL2, RBM6, ABTB1, OCLN, NFYB, HMGCR, LOC400655, IL23A, LOC286359, SFXN2, BMPR2, FOXRED1, CGB7, RHOH, PIK3C3, KIAA1549, ANKRD54, PIGM, PIP4K2C, CDC20B, IMPACT, FHIP1A, CACNA2D4, FIG4, NBEA,
SLC4A8, CACNA2D2, ONECUT3, GDF15, CEP70, PCYT2, CTAGE1, EXO5, CACNB3, CACNG1, ERCC6L2, H2AC20, CARS2, SIRPB1, KCNH6, CSRP1, SLC30A7, GSS, ACE, CCSER2, SLC20A2, EIF4A2, NSRP1, MXRA7, GPR173,
KCNQ4, HSPBAP1, SCARB2, PPP1R3D, RIN1, LINC01194, MIR23AHG, GID8, MON1A, HNRNPH3, ISCA2, OTX1, PLXND1, PDK1, L1CAM, SGSM1, BLOC1S5-TXNDC5, MAP4K5, AQP11, SLC35D1, ITGA3, LINC01555, LMTK1, CDK12, SLC6A2,
MYL2, CASC15, PIR, DDR2, LGALS1, DSN1, MBTD1, SLC46A3, DENND2D, FBXW7, GRIN3B, BCAM, MIR4782, SCAF4, PREPL, RBM14-RBM4, ABCA1, HECW2, HBG2, RNASEH2C, SETD6, CENPBD1P, ETV6, MAF1, TMEM267,
NME7, NFKBIZ, BRWD1, DHX8, MIR376A1, HSDL2, NOMO2, GNA11, ARMC10, ABCA5, ATP6V0A4, PPP2R5A, GRPEL1, NFKBIA, FBN3, PFN2, PFKM, RTN2, RBBP4, PDZD7, PHLDA1, CFAP20, MAPK8IP2, NTRK1, GRIP2,
ABCB10, FNDC1, C9, H2BC20P, LINC03040, MAD1L1, DPP3, KRT8, PTRH1, PTPRU, SLC25A38, COQ8B, CKAP2, ADGRF2P, SLC9A1, LGMN, INO80B, MAML3, RRAS, NOD1, CYTOR, NOP14, C14orf93, HYCC2, NDUFB7,
PHPT1, MIR3917, ATP6V0C, DXO, DLG4, AARS2, CFL1, OTOP1, GAGE5, RASIP1, PRSS45P, ENSA, LOC100379224, ME3, PROK1, SLC35B1, FBXW9, EBF4, RAB23, C15orf40, PLK4, AVIL, CHMP1A, AMN1, MRPS18C,
STEEP1, BCAS3, METTL6, LOC100506474, MIMS2, RPL22L1, FANCD2, E2F7, PHF20L1, NUDT12, SHISA5, FAM53C, PCMTD1, NUDCD1, PRTN3, ERVFRD-1, DTL, NUDT15, EDN1, HINT2, CLMN, CERS5, C1QBP, PRDX5, DDX53,
MIER2, RHBDF1, NKAPP1, SEL1L, FUS, ARHGEF10, MIR1469, CTSA, CMTM7, CREBBP, BUB3, LOC400927, CLN6, MIR1250, PPP4R1L, CCDC183, S1PR3, NR2E1, MND1, RYR1, EME2, LSG1, GNG7, FKBP9, MIR3125,
LOC344967, ETV1, METAP1, NDUFS3, NIPSNAP2, PIMREG, MRPS15, EXOC6, CYP2R1, ETHE1, CCDC9B, ATAD5, LRRC15, RPAP2, HNRNPA1, CYP20A1, PPP1R14A, OAZ2, SDHAP1, SART1, RTKN2, CCDC102A, LINC00160, FAM76B, PNPLA3,
CENATAC, GINM1, MIR3944, PAQR7, HHEX, AP3S2, FXYD7, IFITM1, NFASC, PKNOX1, ZNF473CR, COX6C, SLX4, ACTC1, BAP1, MAPK6, SLC5A2, RUFY2, QSOX1, SLC1A4, DCDC2B, ATP2C2, MIR96, ACTR1A, RNF25,
RAB21, FZD2, HDC, FADS3, IRF5, SAMD4B, OR51I2, GNPAT, CPNE1, PSMB5, PRRG1, PPARD, CCDC106, MIR3652, SLC10A4, VIRMA, CCDC66, LYSMD1, COX8A, NLRC3, CARD8, LOC389906, MAP1LC3B2, MIR429, RNF144A,
SCAMP4, LINC00339, NDUFA2, GBF1, PPCS, DNAL1, COL4A1, MIR9-1, KLHL18, SBDS, CLDN19, RFC3, APC, DDX23, KRT13, CYB5R1, MIR4284, MCM3AP-AS1, MARVELD1, COQ10B, FRMD8, LOC389247, MYO1A, IL27RA, AAA1,
MIR25, COG5, AP2A2, PRPF31, ING4, CDKN2C, CDC5L, PLRG1, HDIP1, PBRM1, PDZD11, GPR15, RPS10-NUDT3, SLC19A1, COMMD3, DTWD1, GTSE1, NUP210, NAA16, SLC35A4, DEFA4, NEAT1, HSD17B4, BLTP2, AMACR,
FAM199X, LINC00471, RECQL, ICAM1, SEC24C, MFHAS1, PRIM1, LIMD1, F12, NUP107, LRGUK, EXOC3, PLK2, CPNE9, ASB13, GLIPR1, NACA4P, PPCDC, DLG5, PKIB, LPO, DAZL, MTX1, ANKRD10, PECAM1,
BBS4, ITGB4, CDC42SE1, F2RL1, DNAJB12, QTRT2, CLN8, AIMP1, NUSAP1, CHCHD3, EOLA2, EIF4EBP3, LSM11, AMZ1, AK3, EOLA1, PSMD6, JUP, EXD2, CCDC63, MT1H, NCSTN, CASC2, DVL3, BCL2L11,
BSN-DT, SARS2, LOC494141, RAB3A, RPL32, RASSF4, INTS2, MIR190B, AFTPH, BRICD5, IP6K2, COASY, NELL1, DYNLRB1, KRIT1, GMEB1, SLC25A12, GPD1, MIR3911, JAKMIP1, NEK4, SLC23A1, ATP6V1B2, CAPN7, MIR4757,
RPP25L, CYP4X1, CSF2RA, NIN, ELMO1, DIS3, HINFP, PEX26, ARHGEF25, SLC25A10, NDUFA8, DRAM1, ADORA2B, NOD2, MRPL39, PNRC1, KCNJ4, SIN3B, MSRB1, KCNF1, R3HDM4, COX4I1, C16orf95, CCDC146, CWC25,
SIK2, GOLGA4, MIR3684, GABPB1-IT1, IL7, S100P, MAK16, LRTM2, E4F1, IRF3, RCN2, OR14C36, KDELR3, DDX49, SLC16A14, DENND4B, MSI1, SLC24A4, FBRSL1, SLC67A1-AS, CCDC184, PHF12, SEPTIN6, C1GALT1C1, ITFG1,
POLR1G, COL6A3, MIR548F1, ESYT1, MIR100HG, GLI3, MIR4426, ENDOV, RPL36AL, COL8A2, GLS, GGH, NUP62, METTL14, CRYM, SESN2, CCT8, ASCL2, PRSS36, MINDY3, CLUH, SCGB2B3P, DANCR, ELANE, MIR4252,
EXOSC1, PGM2, ANAPC7, DDI2, LPA, PTBP1, ACYP2, ABCB4, RAD52, KLHDC8A, KCNA10, ZNG1B, PGCKA1, PIK3R2, CERS2, LOC440028, AEN, CRNDE, CALCRL, KDM4C, AGBL2, RIC8A, HDAC7, ITGAE, KITLG,
RRM1, HBD, CLNS1A, RPL37A, CLOCK, FUCA1, PYGO2, DUS2, MPHOSPH8, AGGF1, RNF114, CBX5, MCEE, QTGAL, MORN1, LOC100132891, IFITM3, MAGEA1, ARL4D, FPGT-TNNI3K, CHMP2B, PSORS1C2, SMAD5, FBXO6, MYO1C,
ACY1, OR1N1, ARPC1A, RBX1, RALGAPA2, GTPBP4, ALG8, SLCO2B1, PLEKHH2, LOC646762, NR2C2, NXPH1, MIR3178, EMP3, BTD, ARL4C, FREM2, SLC25A44, GALNT11, CIMIP6, NME1, FKBP1A-SDCBP2, EMC4, IFNGR2, PEX16,
ISLR, FAM110A, ATG14, SESTD1, SHANK3, DCTN5, CMC2, PSMD14, CPSF1, B3GALT4, KCNN4, SCN8A, EREG, MIR4754, CAPRIN1, MT1X, SAC3D1, MIR3180-5, NKAIN1, IL18BP, LCP1, SLC49A4, CES2, C19orf47, DLK2,
MRPL58, HADH, RD3, CCDC86, H2AC19, DAGLB, GPR158, PIGG, HIVEP2, KIF7, PDHA1, CDC42EP3, DPF3, MATCAP1, CTDP1, LOC81691, OSGIN1, RPL37, DOHH, C19orf44, PNPLA4, MYL7, SLC25A40, KIRREL2, BAIAP2L1,
HECTD4, MIR450A2, AP3M2, MGC16275, ICMT, CABIN1, RASL11B, SLC49A3, MIR23B, RAD1, H2BC15, MIR595, MIR3155B, FOXM1, BRCA2, HGS, MIR4721, ANKRD13B, PSMB7, PSMC3IP, IL12B, LRRC26, OLFM1, LOC100287944, KRR1,
SGMS2, MTMR4, MAPK13, DYNC1I1, DBR1, RBSN, FZD4, ATXN7L1, ADAMTS6, DENND3, AGPS, GPATCH2L, GNL3, MIR1272, LTN1, HIF1A, KIAA1191, PLPBP, EIF3H, LINC00102, RAD21-AS1, GCSH, CHST8, BCL2L2-PABPN1, MYOG,
H4C3, PLEKHA2, POLR3A, HBG1, LRRN3, NLN, PHF21B, NDUFAF6, EIF3I, MTX2, TOGARAM1, HEXB, HMOX2, BBIP1, KDM1A, GGA2, LINC00207, BACE1, FAM24A, ITPA, SLC25A24, KBTBD3, CDK7, CITED2, HPCA,
DDX19B, FOXRED2, PELI1, KRTAP11-1, ARF5, CDC37, PROCA1, PAG1, ACSF3, ARL6IP4, RPL17-C18orf32, IGSF8, ETV4, SLC9B1, CTCFL, EPS8, APBA2, KLC1, MRPS2, ARF6, MIR591, AAMDC, MNAT1, ARL14EP, PIK3CD,
MIR34A, ARHGAP17, POLH, ESCO1, LAT, GAR1, BABAM1, CHEK2P2, TRMO, OSMR, NUDT14, EEF1D, MIR153-2, CDON, PFDN2, PPP1R42, CD14, KCNJ6, CBR3, PTGDR2, MEX3D, HAMP, LOC100505666, HS6ST3, RGS16,
NRXN2, MIR3976, MANF, NAPRT, HPS6, OR10J1, SH2D3A, LRRFIP2, MAGIX, GNPNAT1, MRPL23, RNASE11, LIN54, ABHD17B, PNPLA6, COX15, SLC35F3, RFX7, IGF2BP3, PSMD9, C8G, MRPS26, REL, POLA2, ANAPC2,
HYOU1, GATAD1, GSK3A, MIR484, DENND10, SCN4A, ACTL7A, OSBPL10, INO80C, PPA1, MITD1, ADAM9, RPLP1, GVINP1, GPAM, NUBP1, NKAIN4, CDK5RAP3, FARP2, INPP5D, LDLRAD3, SLC25A34, CCT3, SGK2, LINC02860,
CWC15, CYC1, MZT2A, SLC9A2, MRPS11, TMEM132E-DT, DCHS2, PDCD5, ATP5MJ, GABRA1, AVL9, CYP51A1, INTS4, DOCK8-AS1, PHKB, PAK1, NQO2, EEF1G, CYTH1, CD8A, RFT1, CAST, MIR24-1, B2M, SCD,
DMRTC2, RBBP5, PSMC3, CFAP52, ACTN1, APOE, QPCTL, MFSD1, PMFBP1, SLC25A43, RNF11, HOMER1, COMTD1, PEX7, CHRAC1, SEC22A, MAP3K14, PRKCSH, LOC645513, KRTAP8-1, IPO4, LOC100507462, QRSL1, OR6K3, FANCA,
H2AC17, NAA80, MIR627, FASN, HTT-AS, POM121C, CCDC71, MOB3C, DCUN1D4, CYP3A43, RABL3, ARRDC4, PPFIA3, DISP2, IGDCC4, MAPRE1, GAPVD1, BKGD, CAND2, SETD7, PATL2, AMBP, LOC654342, PHTF2, CCSAP,
PHLPP1, CRK, ALKBH8, SCNM1, EIF3A, FMOD, FBXW4, RANBP10, MIR4664, PI4KB, GAPDHS, ADRM1, DCAF12, F11R, RMND5B, ANKRD52, LINC02693, IKZF2, LXN, PRSS8, GCLM, RDX, LCLAT1, MIR4769, NT5C2,
CEP83, METTL2A, CDKL4, LOC440600, MIR4737, MORN4, DNAH2, CFAP70, SLC39A6, CFAP206, NDUFB5, WASHC5, DIS3L, MIR3646, PSMG4, LOC155060, IL13RA1, AKAP13, MIR4716, C16orf46, ECPAS, SLC2A2, CXCR6, CCDC7, MCM10,
RARG, LCN1, MTR, ISCA1, ESM1, MRPL36, FASTKD5, C6orf89, LOC100287042, RBM10, CCP110, KLHL36, CBS, CCNO, MTDH, SIGLEC5, PON3, DNAI1, SEZ6L2, ABCB11, RBM4B, GNB5, NDUFAF5, HSPB7, NUDT21,
FOXS1, ARRDC3, PTCRA, DBF4B, SMAD6, EPN3, MIR943, CYRIA, CDH23, GIMAP1, ATP5PD, PPAT, PTCH2, RBKS, RSPH1, SGTB, SELENOF, OPHN1, GPATCH1, PFAS, ARID3A, LETMD1, HBS1L, COX17, STMP1,
GPBAR1, ISOC1, CSNK1G3, SLC43A3, MIR654, MAP4K4, COG8, FAM24B, SEC11A, MAP4, ACOX3, NIPA2, PGM2L1, NFATC1, RLF, PLAUR, PLBD2, MRPL38, MIR663A, SERPINB9, ABCC1, CRYZ, NUCKS1, EIF4B, RAB11FIP2,
RALGAPB, FBXO33, ATP2B3, C11orf71, GOLGA5, SMCHD1, MYCNOS, PRR5, DICER1, DRD1, SLC33A1, IMP4, PHB1, ITPRIPL2, EP300, BCAS1, IL10, ADAMTSL5, RNF133, DNAI2, CXCL8, ARL13B, FGF9, APOO, LSM6,
CD40, CIMAP1B, LRSAM1, HTR4, MIR563, CNOT8, PROSER3, MIR3614, CCDC40, GANC, CYP1A2, MIR1203, MAGEF1, FBLN5, COL5A1, SLC6A5, PICSAR, MME, MIR2278, PAIP1, GTPBP3, PLAAT4, ANKRD12, NEO1, FLJ13224,
GPCPD1, MIR4456, ELAVL1, DAP3, C1RL-AS1, CDS1, NHERF1, NRTN, CCDC174, SDR9C7, MIR129-2, SLC30A9, EPC1, FASTKD2, JPT2, CENPN, SLC66A2, MIR4292, DHX33, MYO3B, CLCNKA, MEIOB, GALNS, SCN1B, SLC30A3,
RIMOC1, QARS, SH2D2A, MIB2, FAM193A, LY6E-DT, SGSM2, SLC25A53, SEC61G, BBC3, LOC400548, FGFRL1, PHB2, OR4D5, EEF2K, LINC01565, PRSS27, NPTXR, COQ8A, RRP1B, MYO1H, SLC2A8, SEMA4B, KIF4A, PAK1IP1,
CKLF, SHC4, RDH13, INTS6L, RASAL1, HOXD3, SLC39A14, MIR495, ARFIP2, CORO7, NDUFC2, GET4, LBX2, C11orf16, NDUFB2, MT1F, PRKAG1, BAZ1B, LYZ, OTULIN, PPME1, CFAP57, SHLD1, IL36RN, EPB41L5,
ADM2, ABCC4, SLC25A5, ATP1B3, NAA25, PABPC3, NGLY1, ASNSD1, NUCB2, ANKRD37, POC1B-GALNT4, DCAF5, MAST2, CD2AP, BLOC1S2, BPIFB1, MBLAC1, GYPC, CISD3, QRICH1, RBMX, EWSR1, APOA2, SLC22A14, SLC2A12,
SLC7A6OS, KDM2B, RAB30, LIME1, PAX6-AS1, MIF4GD, NEK5, GEMIN4, DRC8, LURAP1L, BATF2, RNASE3, PACSIN2, CTCF, CUL9, RPUSD4, RIMS3, MIR659, NEK6, FAM53B, ATP5IF1, IHH, AFMID, PDE8A, DES,
HJURP, LOC339975, SMARCA4, RGS10, ATP5MF, PAK4, LOC100130451, MIR629, KRTAP10-4, FADD, MIR3615, PIGW, PHETA2, FAM162A, HPSE, RAB2A, ELN, MIR192, CAPN5, OAS2, EEF1A1, MIR32, CXCR3, CIB1, FBXL13,
CDK13, LHX4, PPP4C, GTF3C2, KCNAB3, INTS6, ELOF1, CDK5RAP2, PHF21A, PACS1, FBXL3, SLC25A42, MRPS18A, FCN1, CARMIL1, MRPL48, CSDC2, PJVK, LGALS3BP, PXMP4, DPYSL4, RRP1, NENF, PDHX, GIMAP5,
DEUP1, DTNB, HTR2C, MIR655, BOK-AS1, CNTN5, FAM135A, DUSP1, ATP5MF-PTCD1, DISP3, POLR3E, APPL2, OR10K2, BIRC7, PTRHD1, SLC39A10, RIOK2, BORCS6, FOXD2, IGF2, CPEB4, NRBP1, MIR638, EML3, GSTZ1,
COA4, KAT2A, KIF16B, MED13, CARTPT, CSF2, REPS1, RFC4, DMRTA2, CCDC88B, RERE, CTNS, CLPB, CKAP4, NRN1L, MSH4, FAM20B, DAZAP1, C20orf202, GCFC2, ARHGAP19, LOC441666, PSMA2, FAM117A, KHSRP,
DYRK1A, SEMA4G, NMT2, ETV7, FRAT1, F8, LMAN2, CIAO2A, FLII, MYCBP, LYSMD4, MIR4513, CMTR2, JPX, PQBP1, ACTR1B, HAUS3, GSTO1, CDK20, CORO1A, RPP25, ACOXL, CCNYL1, SIRT2, CCDC142,
ILDR2, EPO, FLJ42351, DCAF13, GPR137B, NKX1-2, CAPS, DDX46, MIR33B, CNST, INAFM1, CHST5, ITGB1, PPP3R2, CPA5, RRP7A, NFKBIB, GLYCAM1, ASB7, MIR1470, MSANTD2, LOC100506746, CDH3, CENPM, CREB1,
POC1B, DNAJB4, GCDH, KIF3C, POC1A, LZIC, PSTPIP2, EEF2, CHTF8, CRPPA, HAUS1, KPNA2, HNRNPM, GRSF1, MIR20B, ACSM4, CDK2, AQP8, MIR499A, ATP8B2, MTMR3, MTRF1L, MUC17, C18orf54, POLR1C,
MYO1F, FBXL20, NUP62CL, LRRC3, FKTN, SLC9A3-OT1, MFSD2B, CFAP45, RAB14, PROSER2, ARMC1, CYTH4, RBMX2, MVB12A, MORF4L1, FFAR1, AVPR1B, HACD1, CANT1, CHD6, GPR37L1, BMP8B, SAMD8, GTF2IRD1, N4BP1,
C1S, LGI3, HSD17B12, GLYR1, KMT2E, DGAT2, DPM1, NKD1, GUSBP1, PCMTD2, CNPY4, ATP2C1, MIR4453, PHLDB1, CKM, PRPF6, BOLA3, HELZ, PROP1, KRI1, CCAR1, CXXC1, RPS5, NPHP1, INPPL1,
HMGN5, NUP85, DUSP23, DIO3, FFAR4, LOC100129034, ATG101, PDHB, ARPP19, EIF2B1, ASTL, ESF1, OTOP2, FHOD1, LIMK2, PLEKHO1, C11orf58, FBXL5, MCM3, CCDC92, BACC1, CIPC, MFSD8, NXF1, MIR645,
AQP3, OR2AT4, FREM3, PEX11G, RNF217, CGGBP1, PHLDA2, GUCY1A2, CCNI, PODXL2, CDH1, CARM1, ADK, CD226, FKBP7, PCCB, EIF2AK4, ANGPT1, FOSB, ETNPPL, SCGB1A1, MIR301A, CCDC196, C1QL1, GZMK,
RRAGB, HTR2B, SLC7A5P2, LOC100288181, SLC39A1, RPIA, NIM1K, POLR1A, RUSC1-AS1, GAGE2E, KRT71, NDUFAF4, IKZF3, RNF17, CNTFR, BRME1, RAB31, KCNMB4, GUCA1B, FLYWCH2, EEF1DP3, MROH6, PPP4R4, NMD3, OR51G1,
PDS5A, RECQL4, MIR4468, MIR449C, EEF1AKMT3, F10, ATPSCKMT, DTWD2, RPS11, CES1, MIR570, RAB5C, KCNQ5, LOC100499484, H2AZ2, PKHD1L1, MIR1914, KCNN1, HTATIP2, NDST1, RBM45, CNNM4, PDXDC2P-NPIPB14P, NXPH3, BTG2,
PRAF2, LOC100507564, BRMS1L, PCYOX1, COPG2, MROH7-TTC4, POMP, MPHOSPH6, PCDHGB3, MIR2276, HMGXB3, MTRNR2L1, CYSTM1, GPX2, CD276, CDC16, GP6, CPLX3, NFXL1, DHPS, GRTP1, SENP5, MIR626, NR2C1, CELF5,
ILF2, RBM12B, HELLS, GPRC5A, AKT1S1, ASB8, KRTAP10-11, FAM86B1, COG4, PRTG, EMBP1, OARD1, OR9A2, GBA2, PKD2L2, KLK9, ARL6IP6, SMARCB1, BBS7, MLH1, PNP, HLCS, ERP44, ORM1, KCNIP3,
MIEF2, PMS1, CBLN3, EXOSC5, GIT2, IDH3G, FAM161B, WDCP, LEKR1, EXPH5, LINC00467, POLR1E, CBFA2T3, EIF3J, OCEL1, CTRL, CHST1, ART5, LOC728323, MRPS23, HEPH, MIR670, ANKFY1, MIR4724, DCTN6,
PABPC1, NINJ1, BICD1, SEMA3B, FKBP8, DRC10, NMUR1, CSNK1D, MAP3K7CL, MZT1, PHF13, CASP2, ACTL6A, LNX1, HAP1, NACAD, KIF9, AP1G1, LOC100129361, DCAF7, H4C12, SH2D5, MIR1264, MED30, RAB40C,
FHL2, CCDC51, GTF2E2, DNM3, RPL23, SFXN4, LRP2, KIF22, CDK19, ABCA3, KHDC1, CKLF-CMTM1, ABAT, CYP2G1P, DDHD1, LSM12, LHX6, SLC28A2, CMTM8, SLC40A1, CELA1, SEC61A2, PAX9, RNF111, ACCSL,
LOC100630923, SIAH2, CLCN5, FLVCR1, ARL6IP1, PLAGL2, FOLR3, MOB3B, RNLS, KDELR2, HK3, NUP88, SLC9A6, RAD51D, SCAP, DDIAS, CAMTA1, MIR4750, GATC, NKAPD1, PLEKHH1, CCDC107, PTPN12, NOTCH3, TWNK,
RDM1, GTF3C6, HAT1, FSD1L, SMC5, RNASEK, KCNJ10, FANCC, CYGB, IL6, PDZD4, GRM4, IQCF1, DPH1, PFDN5, DUS3L, QNG1, ADGRF3, LDB1, HARBI1, DRGX, PSME3IP1, PEBP1, CPOX, RUSC2,
SELENOM, SCGB3A2, PRMT2, APOBEC2, ERG28, GALNT9, RNF138, MIR4453HG, KRTAP10-5, PGAP3, GLCE, CELSR2, EPHX1, MMP2, MIR4665, EMC8, NEUROD4, ISLR2, NCLN, SGTA, MMGT1, MTF1, APEX2, MYH11, OR6K6,
CDC42SE2, AKAP17A, SEC24B, POGLUT3, BPIFA1, HBP1, PLAAT5, APOBEC3B, CTNNBL1, PRMT3, BLOC1S3, SH3BGRL, PWWP2B, PLCXD2, PAPOLG, NUP35, ANKRD53, RUVBL2, SLC25A22, MCCC2, EPG5, PRDM15, CRABP2, LOC100507501, ANTXRL,
RAPH1, IKBIP, PTHLH, MANEA, PGC, CAD, NAGK, CYBC1, COPS6, MIR3158-2, ALDH1L2, KIT, DOCK2, KMT2C, LENG9, POU2F3, ORAI1, LRRC4B, NCOA3, NR2C2AP, ADAM22, GLOD5, CYTH3, FUT8, LOC100130238,
GABARAPL1, DARS2, PLEKHA8, ANKRD24, MGARP, BUD31, LCK, GFOD2, FGF13, FKBP4, ODC1, HBM, ESYT2, SLC7A5, MCPH1, SH3TC1, LOC100129935, KIAA0930, PHETA1, CCDC169-SOHLH2, S100Z, CCNH, MIR497, MIR4251, DYDC2,
ETV2, HIKESHI, NFATC2, MSN, RUVBL1, ALKBH2, ARL2-SNX15, HOXD4, KPNA1, OR14I1, C22orf23, PAGE5, EBI3, MED14, LANCL1, DYNLL2, EMC10, KLHL24, FAM221B, GBGT1, BCL6B, DHRS7, ANK2, LRRC57, RTCA,
KRTAP21-2, KRTAP20-2, LTA4H, RTP3, LMF1, KIF4B, C1QA, IQGAP3, MRM1, GPBP1, RNF6, ARRDC1, LOC100506548, AK1, LINC00163, DPH2, SDCBP, ANGPTL4, ARHGAP18, OR11L1, HNRNPL, SMCO1, ATP2B2, RGP1, AXIN1,
ALMS1, MSH6, POMZP3, ATG13, POP5, EP400, QRFPR, RNF19B, KRTAP3-1, P2RX3, IL11RA, SGPP1, PIGB, CAVIN3, JMY, CNTNAP1, HNRNPD, C1QTNF7, LOC646903, PCDH1, ASZ1, GLE1, ACTN2, CHERP, CEACAM18,
NHSL3, IL2RG, BICDL1, MIR130A, GON4L, GBP2, PHF23, CLHC1, SIPA1, NUCLEOLIN, GUSBP11, SCYL1, PCDHGA7, PLCD3, NOCT, COX5B, POU2F2, DUSP3, COX6B2, ACBD3, LYRM7, GLYCTK, CAGE1, FUT4, SLC17A5,
PTCD1, GIN1, CGN, PAICS, CARF, NEU1, DPY19L3, ITM2B, ADGB, BEAN1, ACLY, NOB1, DDX56, FLJ44511, MUL1, ADAMTS8, FBXW11, NARS1, NUMBL, RANGAP1, GABARAPL2, IDNK, BLZF1, EXOC5, RAB11A,
GSTT1, MTM1, SLC6A3, NEK3, ELOVL6, CPQ, COMMD9, RIBC1, LRRC27, LOC100128076, RUSF1, DCAF16, CYP3A4, DCP1B, BDNF-AS, CDC42EP1, GXYLT1, MT1JP, ACTR3B, C11orf91, MOK, MPO, LYZL4, CHST10, DPH3,
MRPS12, NPRL2, NHERF4, ARHGAP19-SLIT1, KIDINS220, GADD45GIP1, PPIL4, PRPF8, EHD2, OR9Q1, SHISAL2B, ADM, ITGAX, PEX11B, MLPH, DRC4, HVCN1, QTRT1, KAT2B, BCKDK, MRPS31, MIR600, COX19, LRRC42, HPGD,
HSCB, RASD1, DPP8, CDKL3, NUPR1, H4C11, SIL1, PRDM6, ANKS1B, CNEP1R1, BMP8A, PTGR2, LZTFL1, FUCA2, MATR3, MRPL9, AGAP1, MYDGF, PPIL6, CTXN1, LRATD1, GET3, FBXW5, MIER3, SLC22A13,
SACK1H, MIR22, SDCBP2, CARD19, OCIAD2, C3AR1, SCP2, RPA2, LDHAL6A, LCMT2, DPH6, NCOA7, PPP2CB, CCT5, FLAD1, PDCD1, PTPN18, SH3GLB2, ARL1, PCARE, ARHGAP27, NPHP3-ACAD11, AKAP8L, DYNC1LI2, APH1A,
OR51E1, KCTD6, IFNAR2, PSMD11, ANKRD40, BCDIN3D, AMDHD2, ORMDL2, NOP56, ATP9A, CCT7, CHAMP1, MIR4301, CIMAP2, GOLM2, NPRL3, NDUFS1, MIR4663, MIR4309, HMGB3, S1PR4, DDX25, IDE, POM121, RHNO1,
LRR1, SLC39A9, H2BC9, METRN, RNASEH1, MIR4766, LEF1, NUTM1, CRACR2A, AP5S1, KRT33B, REEP2, CFAP263, CT62, RAB3IL1, C2CD2L, PLAA, RRP12, KLHDC3, DNPEP, NHP2, AIRIM, HSD17B14, ORMDL1, KCTD11,
NOL8, LOC100506384, MYEOV, SAT1, SDR39U1, CWF19L1, ATG16L2, ATG2A, GPR148, MIEF1, PIKFYVE, POLG, IL1RAPL2, DCD, CMPK1, MIR153-1, MCMDC2, SLC46A2, CARMIL2, KLF2, CYP24A1, SLC38A8, ANKRA2, CRTC3, PUS3,
SHROOM1, DHRS3, GPR37, PRPS1, ME1, LGR4, GLTP, POLR2A, FCHO1, LOC100131691, SLC4A1AP, KIAA0319, OPRD1, NAA35, EPOP, OR2Y1, RAD17, ALAD, IK, CASC3, PCMT1, GUSBP4, MAPKBP1, ITGAM, AP2B1,
KIFC3, PLPPR2, RPP38-DT, MARK3, MOB1A, GPR78, RAPGEFL1, CD99L2, LRFN3, MIR4649, PIGX, PPP1R3E, FTO, ALKBH6, OR52A1, CAPN8, NECAP2, RPL21P44, CD72, CYBRD1, CHRNA7, LRCH3, EIF5, P2RX5-TAX1BP3, LIAS,
CBX7, SLC24A5, BRF2, ABCA11P, LMO2, MAP3K1, RAB3B, ARRDC2, MSH3, MAGI1, EP400P1, GAL, MIR9-2HG, IKZF4, LYSMD2, GIGYF2, GAGE12F, MIR1207, CMAS, PLXNA3, WASHC4, CXCR4, MIR148A, MYO1G, RIOX1,
FBF1, ITGA4, GNA13, RNF13, CRLF1, BDH2, ALAS1, PCNP, MGST2, GDI2, MRPL13, MIR539, LOC728613, PUM3, CHMP6, PPP3CA, CDC25B, CDK8, LRRC72, GABRQ, ATG4A, RBM26, DCAF6, DUS4L, ERCC8,
DEPDC5, RPS6KA3, SCO1, DOCK4, NIP7, RSPO2, HNF1A, PBX1, MINPP1, LIMD2, GPR132, LRRC8A, PARL, DIABLO, NEUROG2, ARHGAP9, NTN3, RBP4, CETP, IFI30, HULC, PAQR4, BTK, MEF2B, LCN9,
ITGA5, RELN, GGA1, GTF3C3, MIR18B, MIR589, DDX28, PAXX, MIR3621, PRPF39, FBXO46, AQP2, MIA2, CST9, ITGB7, ISG15, NOPCHAP1, CLPS, ARPC3, RPL32P3, MED12, PAQR9, UTP4, CTNNA1, ELF1,
NOL7, SLFN14, SEPTIN2, NDC80, SH2D1B, PCF11, CS, RPS6KB1, PCGF3, DPY30, KLHL21, RPS8, DSP, BMP7, PIAS4, PLGRKT, ECHDC1, LOC100132146, GDAP1L1, ILKAP, BBS2, ARIH2OS, MINDY4, DORIP1, AFF4,
PCK1, FDX2, NPFFR1, EIF3F, RNF214, ARHGAP11B, GLI4, ARHGAP42, KLF11, CRYBA2, ASH2L, DDA1, RGCC, GPRC5C, HYPK, RGL2, NQO1, CZIB, EPHB4, R3HCC1L, IL1RAP, LRRN4, MIR4518, PLBD1, GAS2L2,
FXYD5, DACT1, RUNX3, NF1, ARMCX6, MIR4262, IER5, MIR4767, MIR4791, AOC3, SLC17A9, RPL13AP3, MARF1, ARHGEF3, DNAAF8, MYL4, POMT1, JAG1, AGFG2, SLC27A2, KLHL10, BRD1, CFAP58, HPGDS, PSMC4,
CRACR2B, KCNJ8, FKBP14, MIR4733, BIRC5, LMAN1, DPH5, H1-8, PMS2, FH, NPPA-AS1, MIR3916, KRTAP10-12, SBF2, MTFR1L, CBLB, ARFGAP2, NFATC2IP, DDIT4, C9orf153, ARHGEF18, LNP1, KRT10, ADPGK, TLCD3A,
RNF126, DOP1B, LOC253044, INTS5, CALM1, NHLRC4, MIR320A, GNRHR2, MTTP, LGALSL, HEATR3, ACSL6, SCD5, PGAP2, PABPC1L, SCPEP1, ARMC2, CLEC2B, MIR1185-2, LRRC8C-DT, AAR2, COX20, NUBP2, ABCA7, TIMM29,
HOPX, LINC00460, ALG5, IZUMO4, RFX3, LOC100131655, MYORG, LHFPL1, CERT1, DEPDC4, MIR1179, CDC23, CST3, ANK3, KIF18B, PAQR8, LRRC4C, ADGRD1, GDF5, PAQR6, BPESC1, PPIA, MAP4K3, ERCC5, NAAA,
GBP4, INIP, SF3B3, MAPK12, RAD18, FOXL2NB, NIBAN2, PSMD4, NRBF2, ANO8, PMS2P4, MYL5, OIP5, EPN2, CADM4, OR5B21, CKB, PCTP, CCDC93, SLC25A19, MAPK3, MIR3065, FYTTD1, BLVRB, OSGEPL1,
MYCN, PSMB8, MTCH2, NUDT3, CAMSAP1, ACAD10, NADK2, SPMIP4, AP1S2, MAPK7, MRPL52, MTA3, DHCR7, SCRG1, AQP6, RBP5, SIGLEC6, CHRM1, CLDN6, ARFGEF2, DEFB136, MIR1468, ESAM, NAGLU, ATIC,
RCL1, FHIT, PSAP, CRH, ATF7, COTL1, ARAF, CFAP97, LTV1, DEF6, ACP6, ITPRIP, FGF17, LSM5, LOC646999, KCNK15, LOC93622, EEFSEC, LOC100131047, LOC100130872, SEPTIN4, NKPD1, HAL, MIR4427, PAK2,
GSN, ARHGEF39, CLGN, P4HA1, FNTB, SLC2A13, EMC2, LMX1A, CCDC117, CPT1C, ATAD2B, MAPKAP1, ADAMTS3, KAT6A, CRIP2, AKIRIN2, APLP2, MIR132, SDE2, EIF4EBP2, HBZ, ACP5, G2E3, DIPK1A, LGALS2,
SIK3, MADD, CAMK2A, MIR3918, ETFDH, MIR621, GDI1, NME2, AHNAK, LOC100507557, MIR212, BLM, CCDC8, APOOL, OR51S1, MAML1, PTK7, MTG2, PTPN23, PMF1, NYAP1, CDK11A, PCDHGB8P, LGALS3, OLFML2B,
EML4, MRPL47, CPNE4, LYN, CCDC70, RP9P, LHFPL5, SFR1, IGFN1, CCDC50, PMM1, CISD2, ANKHD1-EIF4EBP3, CHMP2A, PFDN1, FCHO2, CEP192, BTF3, RNF121, HMGXB4, PADI6, DCTPP1, GOSR2, SMAD4, MTHFD1,
LINC00112, KLF5, MSS51, DBNDD1, NT5C3A, ADAMTSL3, ARMH4, PGP, ERLIN1, GPR35, ATXN10, FAM171A2, ALOX12, A2ML1, GDPGP1, PRECSIT, DCLRE1C, HAAO, ANKRD13A, CSKMT, SCAMP1, MTF2, GINS1, KATNA1, MFSD11,
MIR4467, OXSR1, PRMT8, NETO2, SLIRP-OT1, EFCAB14, INKA1, CALD1, AGO2, LINC00173, AMZ2P1, CASP8, PHOSPHO2-KLHL23, C1QTNF2, CRIP3, PGPEP1, RAI14, RNF212, BPIFA4P, CARS1, SAP25, FOXJ3, IFI16, COA1, LPIN3,
CLIP2, L3MBTL3, NDC1, SH2B2, KLK6, ADH5, ELOVL2, IL17RB, LAMTOR1, DCLK3, PARM1, OLFML3, DDX50, MIR4802, DPP9, P2RY11, JTB, DCHS1, PRR12, SDCCAG8, DSCR8, GAS6, SLC52A2, CCDC102B, PRSS21,
HNRNPF, RUFY1, MOCOS, PPP1R3C, IGHMBP2, DDX24, DESI2, H2BC18, RBM3, RPL35A, COMMD8, NUP42, RREB1, NOC2L, IL20RA, NIBAN3, FUNDC1, MYO19, CCT6A3P, MZT2B, CLDN4, CDCA7, SARAF, PITPNC1, CTTNBP2NL,
FLJ36777, KIAA0825, MIR181A2HG, LOC388553, NFX1, PHRF1, ANGPTL6, COLGALT1, SLC25A48, LCN8, MAP3K5, DOLK, NACC1, AMER3, HMGB1, SLC43A1, FAM89B, MALT1, SIRT4, CRLF3, IQGAP2, BCAN, RPS14, FLOT2, ABI1,
PRPH2, CLSTN1, KIAA1958, TLCD3B, ERCC2, RPL5, HNRNPH1, LOC148413, PCDHGA9, ETNK1, SFSWAP, SERPINH1, BAG1, PI4K2B, SCYL2, PARS2, CYP4F12, MDH2, HLA-E, HEMK1, MED7, DEK, RNPC3, MYSM1, CGNL1,
LOC100288846, BACH2, C19orf48P, NID2, CLDN23, MREG, FUT6, PRG3, SCML4, FAM50A, CUL4B, CDH18, PDCD10, DESI1, BSN, CD83, MRPL1, BBOF1, ARMH1, PRR19, PRSS58, ADAT2, FEV, FER1L6-AS1, ATXN3L

Link: http://www.ncbi.nlm.nih.gov/gene/3065
